# negative regulation of cell adhesion (GO:0007162)

Organism: Homo sapiens
Source: miEAA, GO Annotations indirect mature

microRNAs (831):
hsa-let-7a-3p, hsa-let-7a-5p, hsa-let-7b-3p, hsa-let-7b-5p, hsa-let-7c-3p, hsa-let-7c-5p, hsa-let-7d-5p, hsa-let-7e-5p, hsa-let-7f-1-3p, hsa-let-7f-5p, hsa-let-7g-5p, hsa-let-7i-5p, hsa-miR-1-3p, hsa-miR-100-3p, hsa-miR-101-3p, hsa-miR-103a-3p, hsa-miR-103b, hsa-miR-105-5p, hsa-miR-106a-5p, hsa-miR-106b-5p, hsa-miR-10a-3p, hsa-miR-10a-5p, hsa-miR-10b-5p, hsa-miR-1178-3p, hsa-miR-1184,
hsa-miR-1199-5p, hsa-miR-1207-3p, hsa-miR-1207-5p, hsa-miR-1208, hsa-miR-122-5p, hsa-miR-1224-3p, hsa-miR-1224-5p, hsa-miR-1225-5p, hsa-miR-1226-3p, hsa-miR-1229-3p, hsa-miR-1231, hsa-miR-1233-5p, hsa-miR-1236-3p, hsa-miR-1236-5p, hsa-miR-1237-5p, hsa-miR-1238-3p, hsa-miR-124-3p, hsa-miR-1249-5p, hsa-miR-1253, hsa-miR-1255a, hsa-miR-1255b-5p, hsa-miR-125a-5p, hsa-miR-125b-5p, hsa-miR-1260a, hsa-miR-1260b,
hsa-miR-1266-3p, hsa-miR-127-5p, hsa-miR-1270, hsa-miR-1271-5p, hsa-miR-1273h-3p, hsa-miR-1273h-5p, hsa-miR-1275, hsa-miR-1276, hsa-miR-1279, hsa-miR-128-1-5p, hsa-miR-128-2-5p, hsa-miR-128-3p, hsa-miR-1283, hsa-miR-1285-3p, hsa-miR-1287-5p, hsa-miR-129-1-3p, hsa-miR-129-2-3p, hsa-miR-129-5p, hsa-miR-1293, hsa-miR-1304-3p, hsa-miR-1307-5p, hsa-miR-130b-3p, hsa-miR-130b-5p, hsa-miR-132-3p, hsa-miR-1321,
hsa-miR-1322, hsa-miR-1324, hsa-miR-1343-3p, hsa-miR-1343-5p, hsa-miR-138-1-3p, hsa-miR-143-3p, hsa-miR-143-5p, hsa-miR-144-3p, hsa-miR-145-5p, hsa-miR-146a-3p, hsa-miR-146a-5p, hsa-miR-149-3p, hsa-miR-150-5p, hsa-miR-151a-5p, hsa-miR-151b, hsa-miR-152-5p, hsa-miR-1538, hsa-miR-154-3p, hsa-miR-155-3p, hsa-miR-155-5p, hsa-miR-1587, hsa-miR-15a-5p, hsa-miR-15b-5p, hsa-miR-16-5p, hsa-miR-17-5p,
hsa-miR-181a-3p, hsa-miR-181a-5p, hsa-miR-181b-2-3p, hsa-miR-181b-3p, hsa-miR-182-3p, hsa-miR-182-5p, hsa-miR-1825, hsa-miR-1827, hsa-miR-183-5p, hsa-miR-184, hsa-miR-185-3p, hsa-miR-185-5p, hsa-miR-186-3p, hsa-miR-186-5p, hsa-miR-18a-3p, hsa-miR-1908-5p, hsa-miR-1909-3p, hsa-miR-1910-3p, hsa-miR-1911-3p, hsa-miR-1913, hsa-miR-1914-3p, hsa-miR-192-3p, hsa-miR-192-5p, hsa-miR-193b-3p, hsa-miR-195-5p,
hsa-miR-196a-3p, hsa-miR-1976, hsa-miR-199a-5p, hsa-miR-199b-5p, hsa-miR-19a-3p, hsa-miR-19b-3p, hsa-miR-200b-3p, hsa-miR-200c-3p, hsa-miR-202-3p, hsa-miR-203a-3p, hsa-miR-204-3p, hsa-miR-204-5p, hsa-miR-205-5p, hsa-miR-208a-5p, hsa-miR-208b-5p, hsa-miR-20a-5p, hsa-miR-20b-5p, hsa-miR-21-5p, hsa-miR-211-3p, hsa-miR-211-5p, hsa-miR-2113, hsa-miR-2114-5p, hsa-miR-2115-3p, hsa-miR-2116-3p, hsa-miR-214-3p,
hsa-miR-215-5p, hsa-miR-216a-5p, hsa-miR-218-1-3p, hsa-miR-218-5p, hsa-miR-219a-2-3p, hsa-miR-219b-3p, hsa-miR-22-3p, hsa-miR-22-5p, hsa-miR-221-5p, hsa-miR-222-3p, hsa-miR-2276-5p, hsa-miR-23a-3p, hsa-miR-24-3p, hsa-miR-2467-5p, hsa-miR-25-3p, hsa-miR-2681-5p, hsa-miR-26a-5p, hsa-miR-26b-5p, hsa-miR-27a-3p, hsa-miR-27b-3p, hsa-miR-27b-5p, hsa-miR-296-5p, hsa-miR-298, hsa-miR-299-5p, hsa-miR-300,
hsa-miR-301a-5p, hsa-miR-302f, hsa-miR-3064-5p, hsa-miR-3065-5p, hsa-miR-3074-5p, hsa-miR-30a-3p, hsa-miR-30a-5p, hsa-miR-30b-3p, hsa-miR-30b-5p, hsa-miR-30c-5p, hsa-miR-30d-5p, hsa-miR-30e-5p, hsa-miR-31-3p, hsa-miR-31-5p, hsa-miR-3117-5p, hsa-miR-3119, hsa-miR-3124-3p, hsa-miR-3126-5p, hsa-miR-3127-3p, hsa-miR-3129-3p, hsa-miR-3130-3p, hsa-miR-3133, hsa-miR-3135b, hsa-miR-3140-3p, hsa-miR-3143,
hsa-miR-3144-5p, hsa-miR-3148, hsa-miR-3150a-3p, hsa-miR-3151-5p, hsa-miR-3157-5p, hsa-miR-3165, hsa-miR-3166, hsa-miR-3175, hsa-miR-3180-5p, hsa-miR-3183, hsa-miR-3184-5p, hsa-miR-3185, hsa-miR-3187-5p, hsa-miR-3188, hsa-miR-3191-3p, hsa-miR-3192-5p, hsa-miR-3194-3p, hsa-miR-32-5p, hsa-miR-3202, hsa-miR-320a-3p, hsa-miR-320b, hsa-miR-320c, hsa-miR-320d, hsa-miR-323b-3p, hsa-miR-324-3p,
hsa-miR-328-5p, hsa-miR-330-5p, hsa-miR-331-3p, hsa-miR-335-3p, hsa-miR-335-5p, hsa-miR-337-3p, hsa-miR-338-3p, hsa-miR-33a-3p, hsa-miR-33b-3p, hsa-miR-342-3p, hsa-miR-346, hsa-miR-34a-5p, hsa-miR-34c-5p, hsa-miR-3605-3p, hsa-miR-3606-3p, hsa-miR-3609, hsa-miR-361-3p, hsa-miR-361-5p, hsa-miR-3612, hsa-miR-3620-5p, hsa-miR-363-3p, hsa-miR-3652, hsa-miR-3662, hsa-miR-3663-5p, hsa-miR-3664-3p,
hsa-miR-3665, hsa-miR-3667-3p, hsa-miR-367-3p, hsa-miR-367-5p, hsa-miR-3677-3p, hsa-miR-3679-3p, hsa-miR-3685, hsa-miR-3686, hsa-miR-3689a-3p, hsa-miR-3689b-3p, hsa-miR-3689c, hsa-miR-3689d, hsa-miR-3691-5p, hsa-miR-3692-5p, hsa-miR-3714, hsa-miR-371a-3p, hsa-miR-371b-3p, hsa-miR-374a-5p, hsa-miR-375-3p, hsa-miR-376a-3p, hsa-miR-376b-3p, hsa-miR-376b-5p, hsa-miR-376c-5p, hsa-miR-378g, hsa-miR-381-3p,
hsa-miR-384, hsa-miR-3911, hsa-miR-3912-5p, hsa-miR-3925-3p, hsa-miR-3927-3p, hsa-miR-3928-5p, hsa-miR-3929, hsa-miR-3937, hsa-miR-3973, hsa-miR-3975, hsa-miR-423-5p, hsa-miR-424-5p, hsa-miR-425-5p, hsa-miR-4252, hsa-miR-4253, hsa-miR-4257, hsa-miR-4263, hsa-miR-4264, hsa-miR-4265, hsa-miR-4267, hsa-miR-4268, hsa-miR-4270, hsa-miR-4271, hsa-miR-4275, hsa-miR-4277,
hsa-miR-4278, hsa-miR-4283, hsa-miR-4286, hsa-miR-4287, hsa-miR-4288, hsa-miR-429, hsa-miR-4292, hsa-miR-4296, hsa-miR-4301, hsa-miR-4302, hsa-miR-4307, hsa-miR-4308, hsa-miR-4310, hsa-miR-4311, hsa-miR-4314, hsa-miR-4316, hsa-miR-4322, hsa-miR-4325, hsa-miR-4326, hsa-miR-4327, hsa-miR-4328, hsa-miR-4420, hsa-miR-4428, hsa-miR-4429, hsa-miR-4430,
hsa-miR-4433a-3p, hsa-miR-4434, hsa-miR-4435, hsa-miR-4436b-5p, hsa-miR-4437, hsa-miR-4441, hsa-miR-4446-3p, hsa-miR-4446-5p, hsa-miR-4448, hsa-miR-4451, hsa-miR-4455, hsa-miR-4456, hsa-miR-4458, hsa-miR-4464, hsa-miR-4468, hsa-miR-4469, hsa-miR-4478, hsa-miR-448, hsa-miR-4480, hsa-miR-4483, hsa-miR-4486, hsa-miR-4488, hsa-miR-4489, hsa-miR-4492, hsa-miR-4493,
hsa-miR-4498, hsa-miR-449a, hsa-miR-449b-5p, hsa-miR-4500, hsa-miR-4505, hsa-miR-4508, hsa-miR-4509, hsa-miR-4510, hsa-miR-4514, hsa-miR-4516, hsa-miR-451a, hsa-miR-451b, hsa-miR-4524a-3p, hsa-miR-4524b-3p, hsa-miR-4525, hsa-miR-4528, hsa-miR-4534, hsa-miR-4537, hsa-miR-455-3p, hsa-miR-4635, hsa-miR-4645-3p, hsa-miR-4645-5p, hsa-miR-4646-5p, hsa-miR-4649-3p, hsa-miR-4649-5p,
hsa-miR-4651, hsa-miR-4652-5p, hsa-miR-4653-3p, hsa-miR-4656, hsa-miR-4659a-3p, hsa-miR-4659b-3p, hsa-miR-4665-5p, hsa-miR-4666a-3p, hsa-miR-4666a-5p, hsa-miR-4666b, hsa-miR-4667-5p, hsa-miR-4668-3p, hsa-miR-4668-5p, hsa-miR-4670-3p, hsa-miR-4673, hsa-miR-4674, hsa-miR-4675, hsa-miR-4678, hsa-miR-4683, hsa-miR-4684-5p, hsa-miR-4685-3p, hsa-miR-4688, hsa-miR-4690-5p, hsa-miR-4691-3p, hsa-miR-4692,
hsa-miR-4694-3p, hsa-miR-4695-3p, hsa-miR-4695-5p, hsa-miR-4697-5p, hsa-miR-4698, hsa-miR-4700-5p, hsa-miR-4704-5p, hsa-miR-4707-3p, hsa-miR-4709-3p, hsa-miR-4710, hsa-miR-4712-5p, hsa-miR-4713-5p, hsa-miR-4714-3p, hsa-miR-4716-3p, hsa-miR-4716-5p, hsa-miR-4717-3p, hsa-miR-4718, hsa-miR-4719, hsa-miR-4721, hsa-miR-4722-5p, hsa-miR-4723-3p, hsa-miR-4724-3p, hsa-miR-4725-3p, hsa-miR-4728-5p, hsa-miR-4729,
hsa-miR-4731-5p, hsa-miR-4732-5p, hsa-miR-4733-3p, hsa-miR-4735-5p, hsa-miR-4736, hsa-miR-4738-3p, hsa-miR-4739, hsa-miR-4741, hsa-miR-4744, hsa-miR-4745-3p, hsa-miR-4747-5p, hsa-miR-4751, hsa-miR-4752, hsa-miR-4753-3p, hsa-miR-4753-5p, hsa-miR-4755-3p, hsa-miR-4755-5p, hsa-miR-4756-5p, hsa-miR-4757-5p, hsa-miR-4761-3p, hsa-miR-4763-3p, hsa-miR-4763-5p, hsa-miR-4765, hsa-miR-4768-3p, hsa-miR-4768-5p,
hsa-miR-4771, hsa-miR-4772-3p, hsa-miR-4775, hsa-miR-4776-3p, hsa-miR-4778-5p, hsa-miR-4779, hsa-miR-4783-3p, hsa-miR-4785, hsa-miR-4787-5p, hsa-miR-4789-3p, hsa-miR-4793-3p, hsa-miR-4794, hsa-miR-4795-3p, hsa-miR-4795-5p, hsa-miR-4796-3p, hsa-miR-4797-3p, hsa-miR-4802-5p, hsa-miR-484, hsa-miR-485-5p, hsa-miR-486-3p, hsa-miR-487a-3p, hsa-miR-490-3p, hsa-miR-490-5p, hsa-miR-493-3p, hsa-miR-495-3p,
hsa-miR-496, hsa-miR-497-5p, hsa-miR-498-5p, hsa-miR-5001-3p, hsa-miR-5001-5p, hsa-miR-5002-3p, hsa-miR-5002-5p, hsa-miR-5004-5p, hsa-miR-5006-3p, hsa-miR-5007-3p, hsa-miR-5008-3p, hsa-miR-5010-5p, hsa-miR-5011-3p, hsa-miR-503-3p, hsa-miR-505-3p, hsa-miR-508-5p, hsa-miR-5088-3p, hsa-miR-5088-5p, hsa-miR-509-3-5p, hsa-miR-5093, hsa-miR-510-3p, hsa-miR-510-5p, hsa-miR-511-5p, hsa-miR-512-5p, hsa-miR-513a-3p,
hsa-miR-513c-3p, hsa-miR-515-3p, hsa-miR-515-5p, hsa-miR-5189-3p, hsa-miR-5189-5p, hsa-miR-5194, hsa-miR-5195-3p, hsa-miR-5196-5p, hsa-miR-5197-3p, hsa-miR-519a-3p, hsa-miR-519b-3p, hsa-miR-519c-3p, hsa-miR-519d-3p, hsa-miR-519e-3p, hsa-miR-519e-5p, hsa-miR-520d-5p, hsa-miR-520f-5p, hsa-miR-520g-3p, hsa-miR-520h, hsa-miR-524-5p, hsa-miR-526b-3p, hsa-miR-532-3p, hsa-miR-539-5p, hsa-miR-541-3p, hsa-miR-542-5p,
hsa-miR-543, hsa-miR-545-5p, hsa-miR-548ac, hsa-miR-548ae-3p, hsa-miR-548ah-3p, hsa-miR-548ah-5p, hsa-miR-548aj-3p, hsa-miR-548am-3p, hsa-miR-548ao-5p, hsa-miR-548aq-3p, hsa-miR-548au-3p, hsa-miR-548av-3p, hsa-miR-548av-5p, hsa-miR-548ax, hsa-miR-548az-5p, hsa-miR-548bb-3p, hsa-miR-548c-3p, hsa-miR-548d-3p, hsa-miR-548e-5p, hsa-miR-548g-3p, hsa-miR-548h-3p, hsa-miR-548j-3p, hsa-miR-548k, hsa-miR-548l, hsa-miR-548t-5p,
hsa-miR-548x-3p, hsa-miR-548z, hsa-miR-551b-5p, hsa-miR-552-3p, hsa-miR-5571-3p, hsa-miR-5580-5p, hsa-miR-5581-3p, hsa-miR-5583-5p, hsa-miR-5584-3p, hsa-miR-5586-3p, hsa-miR-5588-3p, hsa-miR-5589-3p, hsa-miR-5589-5p, hsa-miR-561-5p, hsa-miR-562, hsa-miR-5681a, hsa-miR-5683, hsa-miR-5688, hsa-miR-5690, hsa-miR-5691, hsa-miR-5694, hsa-miR-570-3p, hsa-miR-5701, hsa-miR-5703, hsa-miR-574-5p,
hsa-miR-5787, hsa-miR-580-5p, hsa-miR-583, hsa-miR-586, hsa-miR-590-3p, hsa-miR-592, hsa-miR-597-3p, hsa-miR-597-5p, hsa-miR-601, hsa-miR-603, hsa-miR-605-3p, hsa-miR-605-5p, hsa-miR-6070, hsa-miR-6077, hsa-miR-6079, hsa-miR-608, hsa-miR-6080, hsa-miR-612, hsa-miR-6124, hsa-miR-6127, hsa-miR-6129, hsa-miR-6130, hsa-miR-6131, hsa-miR-6132, hsa-miR-6133,
hsa-miR-6134, hsa-miR-615-3p, hsa-miR-620, hsa-miR-623, hsa-miR-624-5p, hsa-miR-625-5p, hsa-miR-626, hsa-miR-629-3p, hsa-miR-632, hsa-miR-635, hsa-miR-637, hsa-miR-642a-5p, hsa-miR-6499-3p, hsa-miR-650, hsa-miR-6504-5p, hsa-miR-6507-5p, hsa-miR-6510-5p, hsa-miR-6511a-5p, hsa-miR-6511b-5p, hsa-miR-6512-3p, hsa-miR-6512-5p, hsa-miR-6513-3p, hsa-miR-6515-5p, hsa-miR-6516-5p, hsa-miR-653-3p,
hsa-miR-654-5p, hsa-miR-655-3p, hsa-miR-659-3p, hsa-miR-660-3p, hsa-miR-661, hsa-miR-663a, hsa-miR-664a-5p, hsa-miR-665, hsa-miR-670-3p, hsa-miR-671-5p, hsa-miR-6716-5p, hsa-miR-6720-5p, hsa-miR-6722-3p, hsa-miR-6724-5p, hsa-miR-6729-5p, hsa-miR-6734-5p, hsa-miR-6736-3p, hsa-miR-6737-3p, hsa-miR-6739-3p, hsa-miR-6740-3p, hsa-miR-6741-3p, hsa-miR-6741-5p, hsa-miR-6742-3p, hsa-miR-6743-5p, hsa-miR-6744-3p,
hsa-miR-6744-5p, hsa-miR-6747-5p, hsa-miR-6749-3p, hsa-miR-675-5p, hsa-miR-6750-3p, hsa-miR-6751-3p, hsa-miR-6751-5p, hsa-miR-6752-5p, hsa-miR-6754-5p, hsa-miR-6755-3p, hsa-miR-6756-3p, hsa-miR-6756-5p, hsa-miR-6758-5p, hsa-miR-676-5p, hsa-miR-6760-3p, hsa-miR-6760-5p, hsa-miR-6761-5p, hsa-miR-6763-5p, hsa-miR-6765-3p, hsa-miR-6766-5p, hsa-miR-6768-5p, hsa-miR-6769a-5p, hsa-miR-6769b-3p, hsa-miR-6769b-5p, hsa-miR-6772-3p,
hsa-miR-6773-5p, hsa-miR-6774-5p, hsa-miR-6777-5p, hsa-miR-6778-3p, hsa-miR-6778-5p, hsa-miR-6779-3p, hsa-miR-6779-5p, hsa-miR-6780a-3p, hsa-miR-6780a-5p, hsa-miR-6780b-5p, hsa-miR-6781-5p, hsa-miR-6782-3p, hsa-miR-6782-5p, hsa-miR-6783-3p, hsa-miR-6785-5p, hsa-miR-6786-5p, hsa-miR-6787-3p, hsa-miR-6787-5p, hsa-miR-6789-5p, hsa-miR-6791-3p, hsa-miR-6791-5p, hsa-miR-6794-5p, hsa-miR-6795-5p, hsa-miR-6797-5p, hsa-miR-6799-5p,
hsa-miR-6801-3p, hsa-miR-6801-5p, hsa-miR-6803-5p, hsa-miR-6805-3p, hsa-miR-6806-3p, hsa-miR-6807-5p, hsa-miR-6808-5p, hsa-miR-6810-3p, hsa-miR-6810-5p, hsa-miR-6811-5p, hsa-miR-6814-5p, hsa-miR-6817-3p, hsa-miR-6818-5p, hsa-miR-6819-3p, hsa-miR-6824-5p, hsa-miR-6825-5p, hsa-miR-6826-3p, hsa-miR-6828-5p, hsa-miR-6829-3p, hsa-miR-6829-5p, hsa-miR-6830-5p, hsa-miR-6831-5p, hsa-miR-6832-3p, hsa-miR-6832-5p, hsa-miR-6833-3p,
hsa-miR-6835-5p, hsa-miR-6836-5p, hsa-miR-6838-5p, hsa-miR-6840-3p, hsa-miR-6842-3p, hsa-miR-6842-5p, hsa-miR-6845-3p, hsa-miR-6846-5p, hsa-miR-6847-3p, hsa-miR-6847-5p, hsa-miR-6848-5p, hsa-miR-6849-3p, hsa-miR-6851-5p, hsa-miR-6852-5p, hsa-miR-6854-5p, hsa-miR-6856-5p, hsa-miR-6860, hsa-miR-6861-5p, hsa-miR-6862-5p, hsa-miR-6866-5p, hsa-miR-6867-3p, hsa-miR-6867-5p, hsa-miR-6873-3p, hsa-miR-6873-5p, hsa-miR-6875-5p,
hsa-miR-6876-3p, hsa-miR-6877-3p, hsa-miR-6877-5p, hsa-miR-6878-5p, hsa-miR-6880-5p, hsa-miR-6881-3p, hsa-miR-6883-5p, hsa-miR-6884-5p, hsa-miR-6885-3p, hsa-miR-6885-5p, hsa-miR-6887-5p, hsa-miR-6889-5p, hsa-miR-6890-3p, hsa-miR-6892-3p, hsa-miR-6893-5p, hsa-miR-6894-5p, hsa-miR-7106-5p, hsa-miR-7109-3p, hsa-miR-7109-5p, hsa-miR-7110-3p, hsa-miR-7110-5p, hsa-miR-7111-3p, hsa-miR-7112-5p, hsa-miR-7113-3p, hsa-miR-7150,
hsa-miR-7152-5p, hsa-miR-7154-3p, hsa-miR-7156-3p, hsa-miR-7157-3p, hsa-miR-7157-5p, hsa-miR-7158-5p, hsa-miR-7159-5p, hsa-miR-7160-5p, hsa-miR-744-5p, hsa-miR-762, hsa-miR-765, hsa-miR-766-3p, hsa-miR-766-5p, hsa-miR-767-5p, hsa-miR-770-5p, hsa-miR-7703, hsa-miR-7704, hsa-miR-7843-3p, hsa-miR-7844-5p, hsa-miR-7845-5p, hsa-miR-7847-3p, hsa-miR-7849-3p, hsa-miR-7851-3p, hsa-miR-7853-5p, hsa-miR-7975,
hsa-miR-7977, hsa-miR-8054, hsa-miR-8056, hsa-miR-8063, hsa-miR-8068, hsa-miR-8071, hsa-miR-8073, hsa-miR-8077, hsa-miR-8082, hsa-miR-8089, hsa-miR-8485, hsa-miR-877-3p, hsa-miR-877-5p, hsa-miR-891a-3p, hsa-miR-891a-5p, hsa-miR-9-3p, hsa-miR-9-5p, hsa-miR-92a-2-5p, hsa-miR-92a-3p, hsa-miR-92b-3p, hsa-miR-93-3p, hsa-miR-93-5p, hsa-miR-939-3p, hsa-miR-939-5p, hsa-miR-940,
hsa-miR-942-5p, hsa-miR-95-5p, hsa-miR-9500, hsa-miR-96-5p, hsa-miR-98-3p, hsa-miR-98-5p
